GO term: lipoprotein catabolic process
Species: Sus scrofa
Database: Gene Ontology annotations
Description: The chemical reactions and pathways resulting in the breakdown of any conjugated, water-soluble protein in which the covalently attached nonprotein group consists of a lipid or lipids.
Identifier: GO:0042159
Synonyms: lipoprotein breakdown; lipoprotein catabolism; lipoprotein degradation
Parent terms: is a protein catabolic process; is a lipoprotein metabolic process
Aspect: biological process
Evidence codes: IBA biological aspect of ancestor; IEA electronic annotation

Genes annotated directly (2):
- APOC2 (apolipoprotein C2): involved in, IBA
- CTSD (cathepsin D): involved in, IEA
